Factor: CDK9 (cyclin dependent kinase 9) (part 10 of 10)
Species: Homo sapiens
Database: GTRD 20.06
Method: at least one ChIP-seq meta-cluster of the factor in the promoter, -1000 to +100 bp from the transcription start site

Bound genes, continued:
MPP1, FBXO34, ANKRD20A3P, CLNS1A, CLXN, SNHG33, BARX1, ELOVL1, TBCK, CDK11B, ZNF844, OLFM1, GBP4, GLI2, TGFA, SS18, ZNF445, PDE2A-AS1, SNHG16, ENSG00000234688, NKX2-5, ENSG00000267518, SLC35B2, ENSG00000228322, LINC02843,
AC078909.1, MIR511, ENSG00000280304, AC005486.1, CD53, ITPRID2, ENSG00000250727, ENSG00000215117, AC115622.1, RNPC3-DT, TBL1X, KSR1, CYB5D2, NR2E1, LINC00942, MCM4, SAMD13, UBXN1, TDRD12, THEMIS2, AC078850.2, FNDC1-AS1, KIF22, TRMT44, SDHB,
PKP2, CHRM3-AS2, AOX1, CEP63, KCNMA1, ZFAND2A-DT, LINC02990, HAGLR, LOC100128373, ATXN7L3, SPRY3, TRAK2, PBX2, LOC101929698, LRIF1, ENSG00000265031, PTPRK, NAP1L4, BCL10, ENSG00000259685, SLC39A13, KIF1C, MGLL, NKX2-2, AC009403.2,
NOTCH3, USP35, CD28, ENSG00000228791, PTCH1, TACC2, ENSG00000257343, ARHGEF38, CYB5R3, PROX1-AS1, NOL3, ENSG00000225238, UMLILO, PHETA1, RUMY2, ING2-DT, TMTC2, CXCR2, SERPINA2, ENSG00000277602, DLGAP4-AS1, MMRN2, PRMT1, MKKS, ENSG00000272916,
C5orf52, AL390816.2, PACSIN2, FRG1FP, PSENEN, AKAP14, C15orf61, MAP2K1, ENSG00000235501, ENSG00000283321, FANCL, PEX13, PXMP4, CYB5R4, LINC01215, SYCE3, TNRC18, KCTD3, GLB1L2, Z93930.2, LINC02818, MTND2P7, MRRF, SUOX, AC004257.1,
ENSG00000238143, NTN3, HPS6, PROX1, TUBB8P7, DCUN1D4, C8orf34-AS1, LINC03050, SYNGR1, RIOK3, RALY, DUSP28, THOC6, ENSG00000268997, CRYGS, FNIP2, NT5M, TMEM107, PPIL6, KCNK15, NAA25, CSE1L-DT, DENND2B, ENSG00000240875, ENSG00000271664,
ARSA, RBM12B-AS1, ENSG00000270839, GPHRB, HRH3, SVIL, CNTNAP1, DPYSL5, ZNF460-AS1, ZNF639, COL6A1, SPATA6, WDR53, RASSF3, ENSG00000279306, STK17B, STARD5, MT-TR, SCN1A, DPF2, ZNF347, OR4K8P, CENPS, OXLD1, AC010834.1,
QRICH1, ENSG00000280257, LMTK3, CCDC28A-AS1, SLC46A3, ENSG00000253338, DDX19B, RSKR, LRP1, BCL9L, CYP17A1, ENSG00000281676, AC008897.2, CCDC169-SOHLH2, LPAR6, MIR6500, PPIEL, RNU6-1238P, KCNQ1OT1, SPR, PHLDB3, ENSG00000278962, ENSG00000233492, ATM, HUS1B,
MIX23, AC133550.2, YIF1A, FSIP1, AC011747.2, ENSG00000243810, EEF1A1P23, PCMTD2, PITRM1, GSTO1, ENSG00000224086, ENSG00000260735, RNU1-114P, ENSG00000229204, EIF4A1, ENSG00000225193, CFAP418, H4C6, ENSG00000279809, SLC45A4, ENSG00000271880, ASB16-AS1, ADI1, UBA6, SLC30A1,
AC007405.2, PRR14, CARHSP1, PROSER2, VPREB1, AC010525.1, FGFBP3, ATXN1, LZTS2, AC025031.4, ENSG00000196295, SLC30A2, RCAN2, SLC8A3, MFSD6L, ZNF610, MRPL32, JPH4, FLNB-AS1, ZFP28, WDR89, PDGFA, SETD1B, ENSG00000246323, ENSG00000243347,
LRRC71, SUFU, USP33, GDF2, CLEC17A, KIN, TRIB2, CACNA1D, ENSG00000272969, C1orf216, CLIC1, LOC107984643, ENSG00000258457, TRIM55, RNU7-96P, ENSG00000235354, ARHGAP45, LMX1A, SLC2A1, PARGP1, UNC79, DUOXA2, ORC3, PHLDA1, LPAR3,
RNU5A-8P, TIMM10B, AC112176.1, AC018653.3, DCTN4, CHCHD3, DDX54, PCBP2, FIRRM, AC092336.1, UGT8, TMEM171, DEF6, LDHBP1, LRRC38, SNORD36C, SLC1A2-AS2, BATF, F12, ENSG00000163602, ENSG00000254554, LOC105372295, C19orf48P, NDST3, DGKQ,
LOC124903852, MTFR1, MEF2C-AS2, MEGF10, ENSG00000267352, RN7SKP152, CLPTM1L, ENSG00000258507, PRKCZ-DT, KIF16B, AL133499.1, CCT8, LINC03033, ABHD1, MAP3K4-AS1, ACOT12, PDK4, AIFM1, MIR4300HG, NAALADL1, DIPK2A, TLE5, AGTRAP, ZNF785, NFATC2IP-AS1,
AC115102.1, SDCCAG8, WNT10B, SIT1, AL022313.4, IDH3G, LOC105378333, FOXE1, PKN2-AS1, CCN2, ENSG00000219993, ENSG00000251015, AMANZI, ENSG00000198526, ABCA7, KCNQ1DN, MIR4536-1, MIRLET7A2, LOC107985532, ZAR1, KDM6A, ENSG00000237580, KATNAL2, ENSG00000266036, HSPA1B,
ZCRB1, CHRNB2, TRIM27, ENSG00000235115, ZNF112, CCT2, LOC100129422, CYP1B1-AS1, LOC110467521, PTGES2, KRAS, FAM174A, SCAPER, SYTL3, IGLC4, AC087623.3, ENSG00000259953, ENSG00000233225, LRRC8C, ETV4, ENSG00000184220, ENSG00000270680, IKBKE, AMOTL1, MTCL1,
AC009271.1, TRBV13, FTX, NDUFAF3, ENSG00000226745, RTEL1, ENSG00000220204, LINC00921, SNORD45A, RTL3, PUS3, EPB41L3, Z97192.1, C8orf76, CRTC2, LRP4-AS1, CCDC92B, GRINA, H3C13, UGGT1, RPGRIP1L, MARCHF5, HYOU1, LINC01629, ENSG00000063587,
ENSG00000261427, SMG1P3, GPRC5C, PIAS2, ATP5MF, PWWP2A, OBSL1, TET1, SNTG1, NR2F1-AS1, SLC19A3, SLC66A2, PCDHGB4, AZGP1P2, IGLV7-43, SHMT1, CDH12, KHDRBS1, TRAV5, AC233280.1, NCK2, AL606970.2, TMEM147, UBE2Q1-AS1, TCP11L1,
SNORA57, NRAV, KMT2B, PKIA, IFFO1, LMNTD2, HAGHL, EVI5L, AC108752.1, AK5, UBE2I-AS1, PRKCZ, TAF6L, B3GLCT, TSHZ3, PER1, MVK, UGCG, AL137060.3, SACK1H, CPEB2, MT-TK, GPAT3, PYCARD, FMR1-AS1,
SYT6, CD99, FBXL6, AKAP17A, SLC25A51, GPC3, SRP68, ENSG00000258090, TRIP11, FAM76B, PUF60, PLEKHA6, ENSG00000249378, MAGOH-DT, SPNS2, YJU2, ENSG00000176124, GABRB1, USHBP1, NECAB2, AL161421.1, ZNF236, RASAL1, AL445248.1, DOCK9,
VHL, LINC02982, CSPG5, ENSG00000235214, PRMT6, HES6, TBX18-AS1, LINC01501, EIF4G2, RNU6-611P, PRPF18, ENSG00000250293, PTP4A1, SIRT3, THYN1, PLOD2, LINC00662, CASP4, CDR2-DT, FZD4-DT, PCSK1, ENSG00000270802, COX8A, PLXNA1, CDK19,
COG4, H2AX, INAVA, TFB2M, RABGGTB, CBR3-AS1, RNA5SP184, ENSG00000279753, SLC22A7, MOCS2, DELE1, ADAM1B, ARHGAP21, SAR1A, P2RY2, NUP214, LRRD1, AC084871.1, NDUFAB1P1, KCNH6, AC103794.1, SUDS3, AFAP1L1, B3GNT8, ABCG4,
AL031600.3, ENSG00000269139, CDC37L1-DT, G6PD, ENSG00000264845, ZNF689, MID1IP1, ERCC6, GCOM1, LOC105372725, ACP6, HSPA1L, TIMM17B, ENSG00000198134, CEP126, TSEN15, AL354811.1, BCO1, METRNL, LAMB2, OR7A5, OLMALINC, GABPB1, ENSG00000269737, IGSF3,
ENSG00000272139, NEU3, DIAPH1, H3-3B, AL592301.1, AL354707.1, TOMM40, JPH3, MSH6, NES, RPA2, MIR3131, ETFRF1, ANKHD1-DT, ENSG00000165121, ENSG00000258959, IL27RA, TM9SF4, USP25, TLCD2, PARG, ENSG00000282206, FLRT2, AL392083.1, ENSG00000226046,
RBMX2, MRPL4, C4orf46, RNU6-849P, FBXL13, ZNF181, ENSG00000260340, SNORA44, ACP2, ENSG00000260537, RAB36, ENSG00000282870, RPL34P10, SIGLEC10, CCR10, MTIF2, AC027277.1, LOC105372969, CDS2, COX6B1, PPHLN1, CUEDC2, RN7SL555P, MAP3K19, ENSG00000231240,
ENSG00000214132, RNU6-1073P, MPG, ENSG00000270435, RPS15AP21, GUCY1A2, MIR4757, RTN4, BRCC3, SCX, ATG101, EIF2AK4, VSIR, ANKRD42, ZBTB47, TUT4, ENSG00000269547, POU2F1, LINC02080, ISCA1, PRPH, CUX2, WDR91, FZD8, DLGAP1,
ENSG00000236816, ENSG00000280177, LINC01487, TMEM215, RPS2P48, GREM1, ELAPOR1, AFF4, RN7SL370P, PTPRB, LHCGR, SLEAR, AC067750.1, ENSG00000231856, CFAP276, LASP1NB, ENSG00000214796, AC005786.2, LAMA3, ENSG00000280299, SLA2, BCAT1, RNF44, RNU4-1, LSS,
PAK6-AS1, MT1X, ENSG00000234620, ENSG00000230690, ARHGAP42-AS1, WDR55, IGHV3-23, ENSG00000251182, CREB3L1, USP49, DRC5, CELF2-AS1, NDUFS8, FYN, PYCARD-AS1, TTC34, ENSG00000231397, AC011479.3, NOCT, AMN1-AS1, CHAC1, MIR4726, PCP4L1, PAPOLB, MPEG1,
ENSG00000259115, AL592166.1, ENSG00000267278, RNA5SP160, LCA5L, LRRC75B, PSRC1, PLEKHG3, ZFP91P1, AC018358.1, UQCC5, RNF19A, TNFSF10, KLF4, ATF2, ARPC5L, MNX1, QPRT, LINC02219, FXYD3, PTK7, CFAP95-DT, NDUFA6, IARS2, MFSD2B,
TXNL1, KIF21B, ENSG00000154874, ENSG00000278050, MMP21, NPHP3-ACAD11, COP1, LINC00467, MEIG1, LRPPRC, SEC14L2, MANBA, CEBPD, ENSG00000267385, SCUBE3, U2AF2, MRAS, FIBCD1, ENSG00000275592, ENSG00000220412, IL1RN, AL356310.1, POLDIP2, HSPB7, FOXM1,
HERPUD1, SBF1, RNF215, ENSG00000248590, RNY3P11, ERBIN, GRB10, NKX2-8, SLC5A4-AS1, ENSG00000257488, KCNH1, ECHDC1, RNFT2, ENSG00000256155, ZNF518A, NT5C3A, ENSG00000277986, ENSG00000244153, ENSG00000269921, FAM227B, ELL2, ALOX5, TARS1, FAM242A, TTLL4,
CRELD2, MIR4530, TNK1, TWSG1-DT, CDC123, POGLUT1, PRSS29P, GAL3ST4, IL12A-AS1, LOC124904671, SEPTIN7P13, LRRFIP2, NFE2L1-DT, SYCP1, ENSG00000231991, PRLHR, PITHD1, AL031848.2, RNU6-821P, LINC01484, ENSG00000280440, LINC01730, CFP, FXYD1, RBFOX1,
CTDSPL, LINC00243, LOC100287243, MAGED2, RNA5SP158, TRIM7, BRICD5, THBS3-AS1, SYSRN, TNFSF11, ENSG00000261067, PIERCE2, TTC27, JARID2-AS1, SPAG4, AAGAB, NDUFAF6, DNAJB3, PRICKLE1, HDAC6, AP005264.4, LPIN3, RCC1L, MIF, ENSG00000231296,
GNAQ, ITGA5, ENSG00000269303, APOD, BUB3, AC090983.1, DYNC1I1, XTBD1, CHRNA4, BEX3, CAPN7, MIR1205, TINF2, SMIM2-AS1, IGHVIII-5-1, RN7SL75P, SRCAP-AS1, FMNL1, VIRMA, ATF5, PPP2R1B, MYC, ANKLE2, ZNF32, TRIM44,
ITSN2, LINC01152, LAMTOR5-AS1, AC025265.2, B4GAT1, RPS16P6, FRS2, CETN2, LINC02800, LOC101927993, LOC100505942, MIR4999, ST6GALNAC3, SVBP, LPAR5, MOB4, TJP1, SLC7A7, COPS6, IL16, ENSG00000228175, UMODL1-AS1, ST8SIA2, AC112236.2, DNAAF6,
TLR10, AC025442.1, FUCA2, ENSG00000259280, KCNA3, HIBADH, TSC22D1-AS1, EWSR1, FBXW9, LINC00926, ARHGAP12, ETV3, MED23, IQGAP1, ALCAM, SLC25A36, SRPRB, LOC101928295, RPS3AP11, BLMH, ATP1A3, FBXW8, PPP1R12C, SRP14-DT, AC124057.1,
EIF2AK3, NINJ1, DEDD, PYURF, MAHAC, NOP14, ATP6V0A1, ZNF599, AP002358.1, ENSG00000261202, SH3KBP1, NDUFB8, ENSG00000182351, ABTB3, LOC100506235, GGH, CARD6, ENSG00000255760, TRIP4, DVL2, SOCS2-AS1, ULK2, PCSK6-AS1, AC144450.1, ENSG00000227725,
RAB6B, ENSG00000223741, ATP6AP1, KCNK7, HENMT1, ADAMTS7, COX6A1, ZAR1L, GHRHR, KCNQ3, UBAC1, HSF2, S100A10, ZFAT, ISL1, PARP6, ZNF516, ENSG00000279919, AL513165.1, LINC02863, EVC, ZFX, AL354956.1, ENSG00000262681, SPATA22,
MIR3198-1, NCAPH, AC008731.1, CAMK4, PYDC1, CCDC183, METTL9, SNX24, ENSG00000260352, ENSG00000171570, SLC19A2, BACE1, RANBP3-DT, TAGLN, RAC3, CD101, ENSG00000230729, GTPBP3, ESRRB, AURKBP1, ENSG00000224157, RNASEH2A, AL365436.2, GNAO1, LINC02572,
ZNF786, LOC105375115, MIR365A, RTP2, ENTREP3, SNX12, PSPC1, DGCR2, LINC00667, CGRRF1, ACTN2, SYS1, ZNF250, LOC124900256, PITPNC1, GOLIM4, PCDHB1-AS1, CYTIP, AL021707.1, ENSG00000233070, ENSG00000146521, ZNF227, TOR3A, FRMPD3, FOXS1,
POLR3E, SERPINI1, NGLY1, RPL30P12, ENSG00000277766, RTL8C, RXRA, AP002008.1, VCPIP1, PON3, LRRC49, MRPL46, CCDC184, MRPL36, AL645941.1, SLC1A6, ZNF616, CDC20P1, ISG20L2, OCEL1, CYB561, LOC105371789, LOC100421173, ENSG00000279953, ZKSCAN2-DT,
ZFYVE9, AL360157.1, ERAP2, RN7SL728P, AC011374.1, MTARC2, MINDY2-DT, PGBD2, ANO8, CTIF, LINC01973, WDR35, ZNF138, ABHD4, STAT4-AS1, SCRIB, DKK3, ILDR1, LCAT, IRAG2, ZNF98, MMADHC-DT, NLGN2, PAH, POLE2,
PTBP1, METTL6, LINC02848, LINC00612, AL450344.3, VPS51P19, KLHL18, RFX2, AC006974.1, CEP76, ENSG00000225008, THAP6, ANKRD65, CADPS2, SCAND3, PEX19, ANKRD50, JAK3, RPS6P25, CDNF, ZNF818P, NEURL1, ZNF236-DT, SELPLG, ENSG00000232702,
AL592071.1, METTL14-DT, CBX7, CEACAM21, RBM3, MIR6846, INPP5J, ADGRD1, RNU2-6P, MRNIP, COG6, EPHA2, RBM10, SH3BGRL, AC104123.1, ENSG00000253217, ENSG00000241228, Z98749.1, MARCHF9, MIR4279, ENSG00000237679, AC023790.2, ENSG00000272299, HNRNPH2, ENSG00000239453,
ST6GAL2, ENSG00000204894, FAM20C, KMT5AP2, TIGAR, LIN9, GRK3-AS1, LINC02098, MIR6080, RPS6P17, AC108136.1, AC099684.3, LINC00278, LOC105374308, GRM7, KBTBD2, SERPINB2, ENSG00000250362, TMEM237, AL158151.2, CUL7, ENSG00000260411, ENSG00000259699, AC083880.1, CAPRIN2,
NIPAL3, TERF2, HMCN1, PSME1, DMD, AL683813.1, ENSG00000213050, ENSG00000237863, AC073316.2, WDR62, TMEM258, ENSG00000258704, AC093503.2, DEPDC1B, LRRCC1, WIPF1, AC012055.2, USP44, CPQ, CPB2-AS1, ENSG00000254363, ENSG00000228352, LINC01775, MIR425, POLR2B,
MANBAL, TRIM38, FHIT, H2BC27P, ENSG00000273485, RBM7, POLR3GL, UBXN7, PPP3CB, AC079305.1, ENSG00000251003, UBAC2, LINC00682, PFDN5, LINC01354, ACSL4, CDCP2, MDFI, TATDN2, PDE4A, GPATCH4, AF127936.1, PMM1, VPS41, C2orf92,
CATSPER2P1, CFAP418-AS1, ANKRD13D, ZNF572, C11orf96, MT-ATP6, ENSG00000279382, ADRA2C, AL357874.2, ENSG00000271100, PCOTH, Z98884.1, MIOX, ENSG00000280367, HMGCR, AC131934.1, PDCD5, ENSG00000225259, LOC124907725, CDADC1, LIPT1, IFT57, ORC6, ALG6, CXXC5,
B3GALT6, PLB1, HS3ST5, SPHKAP, ECT2, PHYKPL, LOC101927609, CITED2, SNORD33, ENSG00000152926, PIGW, HCG27, MYOM2, RNF8, AC007384.1, KCNK10, HAX1, KCNN4, NPAS2, SCAMP5, LINC01013, PPP4R1, PPFIA4, RPS21, TAP2,
EMILIN2, ISL1-DT, MIR6832, CLEC4G, MIPEPP3, PLA2G4E-AS1, AC007637.1, COBL, DBNL, TYMS, ENSG00000279001, ENSG00000270986, ENSG00000214347, TTLL3, ZCCHC2, ACAP3, HPS1, PACS1, LNPEP, SMIM3, ENO1, ZNF736, ULBP2, IER3, TMEM179,
EPDR1, NEK3, SBNO2, ZMYND11, RPS18P1, ARSJ, DRD1, MIR4706, PGCKA1, LOC286177, ENSG00000258256, FAIM2, ENSG00000275294, ENSG00000272057, LINC03146, CTNS, RPS2P7, SPDYC, ENSG00000213486, BABAM2, ENSG00000272273, SUPT3H, ST8SIA6, POU3F2, ZMAT1,
FGD5-AS1, LTBP3, ZNF774, MLF1-DT, ABCD1, CCNB2P1, FAM114A2, ERI3, CCL28, HIGD2A, AQP5, ENSG00000254635, CINP, LEFTY2, ENSG00000273299, ATE1, IGF2R, PTPN13, EML1, SUCLA2-AS1, OXA1L, ENSG00000228293, MIR527, MINDY1, SPACA7BP,
ZC3H12A, AC009118.2, LTBP1, ENSG00000224136, DCAF8, ENSG00000270945, AL449423.1, ENSG00000227295, ENSG00000259474, TMEM184C, IGHD3-9, MAFA-AS1, TSN, NRG4, PPP6R3, TTF2, RUSC2, TMEM143, ANKRD45, OR2AD1P, MEAK7, MIR6784, ENSG00000227486, ENSG00000227080, RNU1-8P,
RIC8A, CEP350, CENPK, IL6ST, UPRT, DEPP1, ENSG00000276089, CXorf58, ENSG00000229182, ENSG00000248461, LAMC2, GNL3, ENSG00000265982, LINC02130, CES4A, KCNK4-CATSPERZ, ZNF576, CCL4L2, SOX13, CAPN14, ENSG00000259475, ITPRIPL1, ENSG00000218226, ERGIC2, PMPCA,
RTN2, BSN, TBR1, ZWINT, RIPOR1, MARK4, CREB1, SEC16A, FAN1, LOC124900430, METTL26, HAUS2, C16orf86, ENSG00000269755, USP45, AL445645.1, CCN5, DHCR7-DT, AC104794.2, FAM86B1, LOC105376588, LSG1, FOXP4-AS1, L1CAM, ENSG00000274051,
AC117383.1, LINC02893, NSUN5, AC114730.1, RNU6-952P, BCAS4, FAM13B, IFT88, ENSG00000235240, DEFA1B, LHX1, MBIP, NRGN, MTHFD2L, ENSG00000264714, GNAI1, LYRM7, SATL1, LOC124901186, ENSG00000215199, MTCH1, ENSG00000223612, ILDR2, RPL26P29, ENSG00000278942,
TWF2-DT, RPS20, ENSG00000278966, ENSG00000260899, RN7SKP9, TRMT2A, DNASE1L2, PRRX1, TRPC5OS, ANKFY1, SSC4D, PSMD8, ENSG00000244541, AC093627.3, AC009486.1, FBXO34-AS1, EGF, ENSG00000206145, SLFN5, MIR5680, COPG1, ITGB1-DT, CDKN3, C1orf35, ENSG00000258595,
HKDC1, ENSG00000227018, IREB2, DCTPP1, BIRC7, CR936218.1, HSPA9, TMEM178A, NKAIN2, ZNF30, PPP1R8, ENSG00000270228, ENSG00000250740, HOXA2, PPM1H, MRPL19, WFIKKN1, ENSG00000266929, PSMB3, RNF175, ENSG00000219159, ENSG00000271853, AC021594.1, CPT1C, TMEFF2,
UFD1, TRIM35, TUBD1, COPS9, ENSG00000259677, TMPRSS12, CCND3P1, IGF2-AS, ARVCF, RAE1, QRSL1P1, PIK3CG, ENSG00000255104, NMRK2, EPN2, ZNF674, RPS25, RN7SL187P, ENSG00000283117, HOXA10, RNU6-1028P, PRF1, AC008406.2, TBL2, MORN5,
AC087388.1, ENSG00000224311, GCC2-AS1, HMHB1, AC099524.1, ZNF233, ENSG00000267640, SLC45A4-AS1, ENSG00000259031, XIRP2, ARHGEF7, ZFP37, NHERF1, ENSG00000249820, CFI, LOC124900277, LRRC4C, GAS2L3, AC090607.4, EEF1AKMT2, MAPK8IP1P1, AC112907.3, LINC01907, TRBV20-1, ENSG00000273331,
CREBRF, IL17RB, ENSG00000270412, FCHSD1, MRPL55, TCTA, RNF168, SLC44A3-AS1, ENSG00000279861, ENSG00000259238, ENSG00000275646, NBPF12, EIF5, ENSG00000229107, CCNYL6, PNPLA4, AREG, REEP4, LOC100419859, AC091493.1, LINC02169, RNA5SP407, ANK3, LINC00957, SDHA,
ZNF585B, ZNF264, PTPN9, DNAH6, AC004801.3, AC092916.1, RPL10P2, JCHAIN, FRK, TERC, FOXD1, POPDC3, ENSG00000237021, ENSG00000228616, ITGAE, TBC1D2B, ATP6V0C, ENSG00000279484, MAN1B1, ENSG00000228572, ENSG00000255517, LINC00870, RBSN, NXPH2, HSD17B10,
SMAD5, DLST, PXDC1, PRKG1, ENSG00000254010, MAPRE3, MIR550A3, CSAD, TCEAL1, ENSG00000271537, ENSG00000237854, ENSG00000273106, GTF2IRD1, TNFRSF4, SMC5, ENSG00000230022, ENSG00000265015, SSR4P1, TNR, ENSG00000216723, LINC00632, WNT7B, SV2C, PRAME, ENSG00000243024,
SMNDC1, BCAT2, GLYATL1-AS1, ZNF747-DT, AP4S1, FGF9, PAGR1, ENSG00000264772, AC006449.2, TRIM6, SNX20, SLC38A7, RASGEF1B, BTBD6, TUBAP14, MYL6, CSNK2A1, MRPS18C, ENSG00000280046, ENSG00000279229, LINC02261, MRPS27, EXOSC1, CBX3, LINC01582,
ENSG00000258529, AMMECR1L, ENSG00000258417, RPL6P26, AC114489.1, CISD3, SLC39A1, MIR3936HG, ENSG00000274269, SLC25A6, TRAIP, TFPT, ENSG00000235105, SMARCC2, POU2AF3, MAD2L1, MUC1, MARCKS, TREM1, ENSG00000250711, STAG3L1, HOXD9, MFAP3, HNRNPA1P49, ENSG00000275395,
PRDM4, RBM46, PDZD11, PNPT1, VWA2, TRGV3, ENSG00000218350, MTRF1L, EP300, ENSG00000257564, COMMD5, TIMM17A, SYT16, CYB561D1, AL031587.2, FAM66C, FNDC10, AGBL1-AS1, ZNF541, NEUROG2, PSMD2, FGFR1OP2, RPA1, JMJD1C-AS1, KIAA0513,
ENSG00000282199, FLT1P1, ZNF543, IL17B, RNU6-7, LRFN4, MIR4500HG, GORASP2, RNU5E-4P, UBL7-DT, ENSG00000228956, MIR548AQ, IRX4-DT, ENSG00000269188, PMS2, AHI1, ENSG00000237436, GSEC, SPAG17, SMIM10L2B, ABCB7, SUV39H2, ENSG00000151611, TMEM183BP, TCEAL7,
HP1BP3, MDH1, AL023806.1, RPL7AP81, LOC105375070, RPL39, GALK1, LOC105369187, ENSG00000249069, ENSG00000279691, MIR3945, RPL31, RUBCNL, RNU6-1218P, ENSG00000270419, LOC101927839, ECE1, MCF2L2, RGPD8, ZBTB8B, ENSG00000259088, LPCAT1, SURF6, KRI1, MIR1225,
ENSG00000263312, SNORD36B, WDR82, FEN1, AC015813.1, FNDC7, ENSG00000279344, HCN3, NME4, ENSG00000256803, ANKRD12, AL392046.1, UCN2, ENSG00000259375, TAF6, GDA, SAPCD2, ENSG00000254244, AL353801.3, ENSG00000254699, ADGRF1, TSKU, ERVH48-1, PLAA, MMP15,
FAM86HP, ZCWPW2, SNORD7, MSH5, FAM131A, UBE2J1, DHX37, ENSG00000235734, UBE2D2, CCR1, ZNF280C, IGFL4, AC008808.1, CACNG6, CRABP1, CEP57L1, ERMN, RNA5SP442, ENSG00000255267, FBXO9, TADA3, AC015795.1, ENSG00000240761, BAG2, TPRXL,
FUBP1, AL021393.1, GJB2, TLR4, MANEA, LINC00939, AC096920.1, NELFA, KCNC3, VPS53, CHDH, STK32C, AL050343.2, HAS1, RPRML, RPL23AP5, DARS2, MAPKAPK3, SOSTDC1, AP4B1, RNA5SP208, ENSG00000235636, AC128687.2, AC021134.1, CHD1L,
CTDP1, CASKIN1, HLA-DPA1, KIAA1191P2, CARNS1, ENSG00000224361, PTPRD-AS1, SLC26A6, MAPRE1, BYSL, PDE4C, RNU2-63P, MICU3, CNPY4, TRAPPC1, ZNF559-ZNF177, HEPH, CASP5, SCARF1, ENSG00000267239, RPL23AP21, TMSB15B, NRSN2-AS1, ZSWIM2, LINC02846,
SETD9, TBL3, RTN4RL2, TSC2, TMEM167B, ENSG00000254140, AP006623.1, ENSG00000267022, NDC1, PTGER4P2-CDK2AP2P2, CDKAL1, ENSG00000228702, AL161729.1, TIMM21, ABI2, PSMD14, JAML, KATNA1, CYBRD1, CLPTM1, ENSG00000228124, CCDC120, TVP23A, CD27, CTTN,
Vault-3, PIK3C3, ARPC5, PCDHGB6, CASZ1, TOMM20, ULK4, PLPP2, RASAL2-AS1, FGFR2, TUSC2, AC063976.1, EXOSC7, NRL, DRD3, ENSG00000245552, C2CD3, DCAF7, DBP, ARMC5, MAFF, CCDC85C, IGLV4-60, ERC1, HM13,
AC090922.1, SFR1, GPR35, MIEF1, ENSG00000232212, MGST2, AL031665.2, LILRB1, DENND1C, AL050403.2, CWF19L1, SIGLEC15, AL157937.1, ENSG00000282996, MAPT, EMILIN3, ENSG00000237263, MRFAP1, HELZ, CR2, ENSG00000277599, EPN3, CHTOP, AC006483.2, APOO,
CAD, LOC105370947, SERTAD4, GBX2, LRRC70, AC008686.1, SNORD58A, LINC01511, SUPV3L1, RN7SL600P, LINC02118, ENSG00000236153, AP3D1, RPL32P3, AL078645.1, FTLP8, ZSWIM4, ZNF225-AS1, ENSG00000185638, AC107884.2, ENSG00000257489, ANXA7, AK7, ENSG00000263045, DCTN5,
NAAA, MT-TL1, POGLUT2, LINC00293, SNRNP200, NCF4, LINC00494, MIR6075, AC010223.1, ACSS3, ENSG00000269471, SNRK, AL662844.4, SYTL2, MIR181C, ENSG00000201581, RNA5SP332, KMT5C, ENSG00000224441, TGFB2, STUB1-DT, REM2, GPR4, AL049748.1, BATF3,
LINC02022, STAU1, AC005379.1, MTUS1-DT, AC064834.1, STX18-IT1, CCDC82, FKBP6, SYT7, CARMIL1, ITGA9, SCG2, DHRS9, AC007656.2, ENSG00000267228, ENSG00000264138, BBIP1, HILPDA-AS1, SMN2, BHMT2, AC004854.2, AC007601.2, SNAPC5, P2RX2, MIR6752,
ENSG00000268465, CCDC85A, ZNF594-DT, BTF3, PRSS35, RIMS1, ENSG00000227702, AMOT, ENSG00000241907, SKAP2, ENSG00000238279, CFAP92, ENSG00000245910, GDF6, ZNF611, ATP9A, FOLR3, FRMD1, CACNA1F, NPPC, ENSG00000280407, MIR7153, LOC124904686, PAX3, ADAD1,
GATA1, AC091180.3, PIWIL2, CD5, GNB1L, AC016383.1, EBNA1BP2, ICOS, ENSG00000257119, GSTO2, H2AC8, ENSG00000225169, MPDU1-AS1, ELK3, ZNF346, LOC124905176, FAM13C, FARSA-AS1, HMGCLL1, ENSG00000272734, NPR2, RAPGEF1, ENSG00000238041, BATF2, ENSG00000238275,
LINC02615, NUP54, KLK7, CIT, GOLM1, ENSG00000229647, USP34, AC245014.1, C9orf152, MAST2, MTMR11, OCIAD2, RAB27A, LINC00385, RPL36P10, OR11G1P, GRIK5, USP18, LOC100421093, MLLT1, CLPP, COL20A1, AL500522.1, FRAS1, ZNF215,
ENSG00000257155, AL021707.3, HLA-DRA, ZDHHC12, P2RX1, ENSG00000230290, ERVK3-1, PALD1, ENSG00000255111, ENSG00000279075, LPCAT2, CBX2, CDK12, CASKIN2, ATG9B, ENSG00000276538, RN7SL68P, Z99943.1, HSPB9, NPC2, GAN, ENSG00000237782, CISH, SPZ1, MAN2B1,
KAT2A, SYNCRIPP1, GRM4, PTPRN, VPS51P10, PEX3, ENSG00000271418, OR10AE3P, ENSG00000224372, TH2LCRR, ENSG00000205424, LINC01395, RNA5SP415, H2AZ2-DT, ARL8BP1, TAF4, GSK3B, RNU7-54P, NDUFB4P10, HELLS, BCL2L11, RANBP9, TRBV12-5, PRRT4, C10orf55,
TPRKB, EMP1, ABHD11, MIR6720, RNF13, NCAM2, AL121845.4, PCDHGA3, AP1S1, ENSG00000255507, CFAP263, C3orf52, ANKS1B, SYCN, ENSG00000229666, SYPL2, YBX1P7, ANKRD19P, PCYOX1L, AURKB, DUBR, UFC1, CEBPZOS, VAX2, EFCAB6,
AL450263.1, KCNJ8, TRPV2, ENSG00000225741, LCE1C, LINC02166, FBN1-DT, LIME1, NLN, COPS2, POGK, PREX2, ACTR2, ENSG00000241641, PLXNA2, CHMP1A, IKZF2, TSTD1, ENSG00000272145, ENSG00000231585, SMC2, RNU6-1110P, CHGB, KCNK5, CHTF18,
LRMDA, SDC3, POGLUT3, AFAP1, TAX1BP1-AS1, ENSG00000269038, ACTR1B, NOX5, AP001970.1, AC068987.2, FRG1HP, PRKD2, ENSG00000255508, ZNF256, LINC02985, MAP4K3-DT, ENSG00000276210, EGLN3, MIRLET7E, AL136985.2, ENSG00000169084, PYGB, SCUBE1, COIL, MC5R,
MIR3199-2, LRRC7, UBE2D4, URI1, DCAF11, KIRREL3-AS3, RN7SL172P, ELOVL6, RPS7P12, ENSG00000214646, LOC442497, ANO3, HSBP1, BHLHE22, CKAP2L, NACC1, FMC1-LUC7L2, MRPS16, GPSM3, DOCK1, ELOA-AS1, AP001496.2, SCN5A, PPP5C, NUDT12,
CMYA5, FBXL22, MAP2K7, GDPGP1, B3GNT2, ENSG00000279696, PTGER2, ENSG00000282381, AC091132.2, PSME3IP1, DNAJC19, AC034102.3, CPEB4, AC009133.3, ATXN10, AL359915.1, SAMD11, ENSG00000212555, NDUFV2, ENSG00000271385, PLAC9, FGD5, AC005323.2, AK4, ENSG00000258465,
FASTKD1, PTPRD, ATG9A, AL121578.3, ATP7A, AC091588.1, LINC03023, BCL2L13, C3orf18, RAG1, TIPIN, ZNF302, LOC105378242, RSF1, NPY2R, MIR3611, LOC100287498, SLC25A40, BMPER, TEX22, ENSG00000244361, PIK3C2B, ALDH6A1, APOL2, SNORD69,
AC009086.2, ENSG00000263482, DNAJC16, RNH1, ACSBG1, ZNF317, PATL1-DT, FADS1, VNN2, ENSG00000267047, ENSG00000279544, TEX261, AC023302.1, LINC03126, ENSG00000232200, SCDAL, CEP68, STXBP5L, TMC1, PLCXD2, MIR3667HG, DENND5B, FAM3A, RARRES2, ENSG00000262670,
RNU6-777P, SLC1A3-AS1, LRP5, CHRNA6, CD86, BMERB1, AC078852.1, CHKB-CPT1B, LOC100419851, CHD9, ENSG00000227028, MIR6813, HEATR1, NOA1, PTRH1, NFKB2, PSMD11, ENSG00000267748, RUFY4, TTYH3, ENSG00000237276, CSNK1D, LINC00567, RNF135, DAGLB,
PPIAP30, ENSG00000268742, ENSG00000279174, ENSG00000164053, IGLVI-70, DENND6B, RPH3AL, RNU6-754P, TMT1B, VIPR2, SMCO1, CFLAR, SPHK2, AC113391.2, SIRT1, EXT1, HEATR3, AC107373.2, CYB561D2, DOK3, ASIC2, SLC5A10, ENSG00000258599, FKBP7, NSDHL,
QRSL1, LOC124905258, MORC1, ATP2B4, RN7SL870P, CTBP1-DT, ENSG00000236030, SEPTIN3, ARRDC2, LOC124900429, LOC196469, ENSG00000279970, SLC30A7, RBM5, USP47, SLC22A15, AC127496.5, NTM, GMNC, HPN, UNC13A, ACD, MRTO4, LNCATV, ENSG00000271918,
CHST3, ENSG00000213046, MYO1D, ARHGAP40, YBX2, TECPR2, AC004973.1, AC005625.1, ENSG00000243479, CCDC43, DRICH1, AC021483.2, AC025283.2, ENSG00000204791, PRCP, ENSG00000255949, RNF208, CCNT2, NUP50, MAP1LC3A, ENSG00000225603, ATP5IF1, TP53TG5, NAB1P1, ENSG00000235782,
ENSG00000258476, WDR70P1, AL590378.1, CFD, ENSG00000251131, RTL8B, MT-TQ, ZNF596, NUDT17, EP400P1, VPS33B-DT, CYB5B, CFAP77, VMA22, MIR875, C18orf32, ENSG00000217805, GPX4, LOC100507250, RNU4-63P, AC113194.1, PROCA1, TRIM4, RPL24, CDK16,
ADGRL3, OTULINL, ANKFN1, ENSG00000256861, AGAP3, PSTPIP1, SELENOM, CDKN1B, ENSG00000243766, UTP14A, THAP2, AC074138.1, FAM120A, GPX8, SLC16A8, H3P41, ENSG00000125514, TKFC, ZWILCH, CLMB, CLSTN1, SMC1A, STXBP2, GCLC, SQOR,
RTN4IP1, FTHL18P, SYBU, ENSG00000224427, ENSG00000267312, LINC01145, PRDX5, PERM1, STK25, ENSG00000262481, ZBTB14, CDH13-AS2, LINC01194, MIR3165, ENSG00000259164, AC005013.1, ZNF383, STON1, GRIK1-AS3, SLC26A5, RNA5SP67, TRABD, PNPLA2, JAG2, EZH1,
CYP46A1, PHF3, CDH11, COG3, TXK, DBIL5P, MIR6509, AL031714.1, ENSG00000258539, ENSG00000228485, VSNL1, ENSG00000272442, PGPEP1L, ORAI1, ABHD14B, MUC20, LOC124903031, CCT7, PIRAT1, ENSG00000249738, TTC29, LINC00877, GUSBP5, RHOT1, JAZF1,
STARD4-AS1, TGFBI, CFLAR-AS1, PTPRR, FUT7, AC002094.4, ENSG00000236894, AGO2, WSCD2, OTUD1, PYGM, AC021979.2, ENSG00000228327, PPP3CB-AS1, SHOX2, NDUFB2, UBE3C, OXSR1, LITAF, CRTC3, ENSG00000279719, LIF-AS1, RBBP8, ENSG00000279834, RAD51D,
ANKS6, JUNB, ASB8, ENSG00000259060, CCDC127, RGS20
